Organism: Rattus norvegicus
Source: Rat Genome Database disease ontology annotations
Evidence codes: IMP mutant phenotype; ISO sequence orthology

Genes annotated directly (7):
- Kcna1 (potassium voltage-gated channel subfamily A member 1): ISO from ClinVar
- Plekhg5 (pleckstrin homology and RhoGEF domain containing G5): ISO from ClinVar PMID:25741868
- Pogz (pogo transposable element derived with ZNF domain): ISO from ClinVar PMID:25741868
- Tafazzin (tafazzin, phospholipid-lysophospholipid transacylase): ISO from ClinVar PMID:25741868
- Tanc2 (tetratricopeptide repeat, ankyrin repeat and coiled-coil containing 2): ISO from ClinVar PMID:25741868
- Tp53 (tumor protein p53): IMP PMID:28834365
- Tp53<em1Sage>: IMP PMID:28834365

Disease: Hypogonadism and Testicular Atrophy
Identifier: DOID:9000227
Parent terms: is a hypogonadism
